amyloid precursor protein catabolic process (GO:0042987)
Rattus norvegicus, miEAA, GO Annotations indirect mature

microRNAs (2):
- rno-miR-7a-5p
- rno-miR-30a-5p
